Organism: Canis lupus familiaris
Source: Gene Ontology annotations
Aspect: biological process
Further genes annotated only to more specific terms: 811
Evidence codes: IEA electronic annotation

Genes annotated directly (2):
- INHA (inhibin subunit alpha): involved in, IEA
- PTEN (phosphatase and tensin homolog): involved in, IEA

GO term: negative regulation of signaling
Any process that stops, prevents, or reduces the frequency, rate or extent of a signaling process.
Identifier: GO:0023057
Parent terms: is a regulation of signaling; is a negative regulation of biological process
Regulates: negatively regulates signaling
Child terms with annotated genes: negative regulation of receptor recycling (3); negative regulation of signal transduction (781); negative regulation of hormone secretion (22); negative regulation of synaptic transmission (9); negative regulation of Wnt protein secretion (1)
